Relations of Homo sapiens SLC19A2 in curated interaction databases, through Pathway Commons

SLC19A2 interacts with ACKR2 (BioGRID) [PMID 33961781]; ADGRG5 (IntAct/BioGRID) [PMID 28514442, 33961781]; AGTR1 (IntAct/BioGRID) [PMID 26186194, 28514442, 33961781]; ATP5F1B (IntAct/BioGRID) [PMID 28514442, 33961781]; ATP5F1C (BioGRID) [PMID 33961781]; ATP5ME (BioGRID) [PMID 33961781]; ATP5PB (IntAct/BioGRID) [PMID 26186194, 28514442, 33961781]; ATP5PF (BioGRID) [PMID 33961781]; AVPR2 (BioGRID) [PMID 33961781]; B4GALT3 (IntAct/BioGRID) [PMID 28514442]; C11orf87 (BioGRID) [PMID 33961781]; C3AR1 (IntAct/BioGRID) [PMID 28514442, 33961781]; C5AR1 (BioGRID) [PMID 33961781]; C5AR2 (IntAct/BioGRID) [PMID 28514442]; CACNG6 (BioGRID) [PMID 33961781]; CCR6 (BioGRID) [PMID 33961781]; CD27 (IntAct/BioGRID) [PMID 26186194, 28514442, 33961781]; CD81 (IntAct) [PMID 32900848]; CERS2 (BioGRID) [PMID 21988832]; CLEC2D (IntAct/BioGRID) [PMID 28514442, 33961781]; CMKLR1 (BioGRID) [PMID 33961781]; CMTM5 (BioGRID) [PMID 33961781]; CXCR4 (BioGRID) [PMID 33961781]; DBN1 (HPRD) [PMID 16169070]; DDX39A (BioGRID) [PMID 32393512].
SLC19A2 interacts with DLK1 (IntAct/BioGRID) [PMID 26186194, 28514442, 33961781]; DNASE1L2 (IntAct/BioGRID) [PMID 26186194, 28514442, 33961781]; ELAVL1 (BioGRID) [PMID 19322201]; ENDOD1 (BioGRID) [PMID 33961781]; FPR2 (IntAct/BioGRID) [PMID 28514442, 33961781]; GCGR (BioGRID) [PMID 33961781]; GP5 (BioGRID) [PMID 33961781]; GPR12 (BioGRID) [PMID 33961781]; GPR17 (BioGRID) [PMID 33961781]; GPR21 (IntAct/BioGRID) [PMID 28514442, 33961781]; GPR35 (BioGRID) [PMID 33961781]; GRPR (IntAct/BioGRID) [PMID 28514442]; HTR2C (IntAct/BioGRID) [PMID 28514442, 33961781]; KDSR (BioGRID) [PMID 33961781]; KIR2DL4 (BioGRID) [PMID 33961781]; LDAF1 (BioGRID) [PMID 33961781]; LDLRAD1 (BioGRID) [PMID 33961781]; LMBR1L (BioGRID) [PMID 31073040]; LPAR1 (IntAct/BioGRID) [PMID 28514442]; NIPAL1 (BioGRID) [PMID 33961781]; OPRL1 (BioGRID) [PMID 33961781]; P2RY1 (IntAct/BioGRID) [PMID 28514442, 33961781]; P2RY2 (BioGRID) [PMID 33961781]; PILRB (BioGRID) [PMID 33961781]; POMK (IntAct/BioGRID) [PMID 26186194, 28514442, 33961781].
SLC19A2 interacts with PPIE (IntAct/BioGRID) [PMID 26186194, 28514442, 33961781]; PRSS23 (HPRD) [PMID 16169070]; PTH2R (BioGRID) [PMID 33961781]; RPRM (BioGRID) [PMID 33961781]; SLC22A4 (BioGRID) [PMID 33961781]; SLC22A9 (IntAct/BioGRID) [PMID 28514442, 33961781]; SLC2A12 (IntAct/BioGRID) [PMID 28514442, 33961781]; SLC5A5 (IntAct/BioGRID) [PMID 28514442, 33961781]; SLC7A1 (IntAct/BioGRID) [PMID 28514442, 33961781]; SLC9A6 (IntAct/BioGRID) [PMID 28514442, 33961781]; SPCS1 (BioGRID) [PMID 33961781]; SPPL2B (IntAct/BioGRID) [PMID 28514442, 33961781]; TBX20 (BioGRID) [PMID 33961781]; TBXA2R (BioGRID) [PMID 33961781]; TMEM63B (BioGRID) [PMID 35271311]; TNFSF18 (BioGRID) [PMID 33961781]; TSPAN1 (IntAct) [PMID 21836059]; TSPAN15 (BioGRID) [PMID 33961781]; TSPAN8 (BioGRID) [PMID 33961781]; VIPR2 (IntAct/BioGRID) [PMID 28514442, 33961781]; YIPF3 (IntAct/BioGRID) [PMID 28514442, 33961781]; ZFYVE27 (IntAct/BioGRID) [PMID 28514442, 33961781].